# signaling receptor binding

Organism: Mus musculus
Source: miEAA, miRPathDB GO Molecular function mature

microRNAs (15):
mmu-miR-135a-5p, mmu-miR-1968-5p, mmu-miR-486b-5p, mmu-miR-148b-3p, mmu-miR-673-3p, mmu-miR-135b-5p, mmu-miR-1224-5p, mmu-miR-133b-3p, mmu-miR-152-3p, mmu-miR-3074-1-3p, mmu-miR-148a-3p, mmu-miR-151-3p, mmu-miR-1960, mmu-miR-27a-5p, mmu-miR-5104
